# Zfp260

Organism: Mus musculus
Source: miEAA, miRTarBase mature

microRNAs (3):
mmu-miR-340-5p, mmu-miR-297a-5p, mmu-miR-541-5p
